Organism: Homo sapiens
Source: miEAA, NPInter mature

microRNAs (1):
hsa-miR-1229-3p

microRNA set: CRISP3
